GO term: pathogen-containing vacuole
Species: Dictyostelium discoideum
Database: Gene Ontology annotations
Description: A membrane-bound intracellular compartment that is formed upon internalization of a pathogen into a host cell, and in which the pathogen resides.
Identifier: GO:0140220
Parent terms: is a host cell part
Child terms with annotated genes: pathogen-containing vacuole membrane (2)
Aspect: cellular component
Evidence codes: HDA high-throughput direct assay; IDA direct assay

Genes annotated directly (60):
- DDB_G0290333 (hypothetical protein): part of, HDA PMID:18980612
- rab2A (Rab GTPase): part of, HDA PMID:24373249; HDA PMID:28183814
- rabC (Rab GTPase): located in, HDA PMID:39458259 | part of, HDA PMID:18980612
- rab11C (Rab GTPase): located in, IDA PMID:33531393; HDA PMID:39458259 | part of, HDA PMID:28183814
- vps5 (Phox domain-containing protein): located in, IDA PMID:29602783
- vatE (vacuolar H+-ATPase E subunit): located in, HDA PMID:39458259 | part of, HDA PMID:28183814
- tsg101 (tumor susceptibility gene 101 protein): located in, IDA PMID:30596802
- vacA (prohibitin domain-containing protein): part of, IDA PMID:25779329
- patB (P-type ATPase): part of, HDA PMID:28183814
- talB (hypothetical protein): part of, HDA PMID:28183814
- osbH (oxysterol binding family protein, member 8): is active in, IDA PMID:37676004
- rab14 (Rab GTPase): located in, HDA PMID:39458259 | part of, IDA PMID:18980612; HDA PMID:24373249; HDA PMID:28183814
- rab7A (Rab GTPase): located in, HDA PMID:39458259 | part of, IDA PMID:18980612; HDA PMID:24373249; IDA PMID:25779329; HDA PMID:28183814; 1 more
- rab21 (Rab GTPase): located in, HDA PMID:24373249; HDA PMID:28183814
- atg8 (autophagy protein 8): located in, IDA PMID:30596802
- chcA (clathrin heavy chain): part of, HDA PMID:18980612
- rasG (Ras GTPase): located in, HDA PMID:39458259 | part of, HDA PMID:18980612; HDA PMID:28183814
- patA (P-type ATPase): part of, HDA PMID:28183814
- sac1 (hypothetical protein): part of, HDA PMID:28183814
- ranA (GTP-binding nuclear protein Ran): part of, HDA PMID:18980612; HDA PMID:28183814
- vatB (vacuolar H+ ATPase B subunit): located in, HDA PMID:39458259 | part of, HDA PMID:28183814
- rab18 (Rab GTPase): part of, HDA PMID:24373249
- lmpA (lysosomal integral membrane glycoprotein): is active in, IDA PMID:30054386
- rab2B (Rab GTPase): located in, HDA PMID:39458259 | part of, HDA PMID:24373249; HDA PMID:28183814
- mhcA (myosin II heavy chain): part of, HDA PMID:18980612
- rab1A (Rab GTPase): located in, IDA PMID:18980612; HDA PMID:24373249; IDA PMID:29602783
- ranbp1 (Ran binding protein 1 domain-containing protein): located in, HDA PMID:39458259 | part of, HDA PMID:18980612; IDA PMID:32209684
- vatC (H(+)-transporting ATPase): part of, HDA PMID:28183814
- rab5A (Rab GTPase): part of, HDA PMID:24373249; IDA PMID:25779329; HDA PMID:28183814
- Dd5P4 (RhoGAP domain-containing protein): part of, IDA PMID:19021631
- rab8A (Rab GTPase): located in, HDA PMID:39458259 | part of, IDA PMID:18980612; HDA PMID:24373249; HDA PMID:28183814; IDA PMID:29602783
- DDB_G0283629 (cation diffusion facilitator family protein): located in, IDA PMID:33531393
- rab6 (Rab GTPase): part of, HDA PMID:24373249; HDA PMID:28183814
- cnxA (hypothetical protein): located in, IDA PMID:29602783 | part of, HDA PMID:18980612
- rab11A (Rab GTPase): located in, IDA PMID:33531393; HDA PMID:39458259 | part of, HDA PMID:24373249; HDA PMID:28183814
- rab32A (Rab GTPase): part of, HDA PMID:24373249; HDA PMID:28183814
- vatA (vacuolar H+-ATPase A subunit): located in, HDA PMID:28183814; HDA PMID:39458259
- vps32 (SNF7 family protein): located in, IDA PMID:30596802
- rab1D (Rab GTPase): part of, HDA PMID:18980612; HDA PMID:24373249
- DDB_G0290971 (hypothetical protein): located in, IDA PMID:37070811
- vatH (vacuolar ATP synthase subunit H): part of, HDA PMID:28183814
- aif (apoptosis inducing factor): part of, HDA PMID:28183814
- corA (WD-40 repeat-containing protein): located in, IDA PMID:24119059 | part of, HDA PMID:18980612
- rac1A (Rho GTPase): located in, HDA PMID:39458259
- arcD (actin related protein 2/3 complex, 20 kDa subunit): located in, IDA PMID:24119059
- DDB_G0292878 (hypothetical protein): located in, IDA PMID:24119059
- rab5B (Rab GTPase): part of, HDA PMID:28183814
- vatM (vacuolar ATPase transmembrane subunit): is active in, IDA PMID:24119059 | located in, HDA PMID:28183814; HDA PMID:39458259 | part of, HDA PMID:18980612
- arfA (ADP-ribosylation factor): located in, IDA PMID:30538188 | part of, HDA PMID:18980612
- rab4 (Rab GTPase): part of, HDA PMID:24373249
- rapA (Ras GTPase): located in, IDA PMID:28183814; HDA PMID:39458259
- rab1B (Rab GTPase): located in, HDA PMID:39458259
- rdiA (hypothetical protein): part of, HDA PMID:18980612
- vps26 (vacuolar protein sorting-associated protein 26): located in, IDA PMID:29602783
- vps4 (AAA ATPase domain-containing protein): located in, IDA PMID:30596802
- vamp7B (longin domain-containing protein): part of, HDA PMID:28183814
- amtA (ammonium transporter): part of, IDA PMID:29602783
- DDB_G0268034 (Rab GDP dissociation inhibitor alpha): located in, HDA PMID:39458259
- porA (hypothetical protein): part of, HDA PMID:18980612
- vps35 (vacuolar sorting protein 35): located in, IDA PMID:29602783

Further genes annotated to more specific terms (2):
DDB_G0279823, DDB_G0282067
